Organism: Bos taurus
Source: Gene Ontology annotations
Aspect: molecular function
Evidence codes: IEA electronic annotation; ISS sequence or structural similarity

Genes annotated directly (2):
- ANKZF1 (ankyrin repeat and zinc finger peptidyl tRNA hydrolase 1): enables, ISS
- PRORSD1 (prdX-deacylase domain-containing protein 1): enables, IEA

Further genes annotated to more specific terms (141):
HARS1, TRMT1, DUS2, FARS2, NSUN2, DTWD2, DTWD1, QNG1, TYW2, TRMT13, PTRHD1, RPUSD1, MTFMT, E1BF78, IARS2, TARS3, WARS1, FTO, TRMT10C, RARS1, TRMT9B, BCDIN3D, TRMT11, FTSJ1, POP4,
AARSD1, LRRC47, PUS1, GTPBP3, TARBP1, VARS1, Bos taurus (cattle) Nuclear RNase P (ENSBTAG00000044427.2), DTD2, Bos taurus (cattle) Nuclear RNase P (ENSBTAG00000045394.3, ENSBTAG00000048405.2), QTRT2, RPP30, DARS1, TRMT1L, SEPSECS, CARS1, ALKBH7, ADARB2, ADAT2, RPP40, DARS2, SARS1, GATC, CDKAL1, METTL1, TRMT10A,
VARS2, DUS3L, NSUN3, TSEN34, ELAC2, ALKBH8, TRUB1, TRMT61A, TRMT2A, QARS1, PPARG, TARS1, AARS2, ELP3, THUMPD2, ADAR, TRUB2, LARS2, ADAT1, TRMT44, RPP25, HARS2, NAT10, METTL6, IARS1,
LARS1, TRMT61B, MTO1, TYW5, CARS2, PRORP, GARS1, DUS1L, OSGEPL1, PTRH1, TYW3, Bos taurus (cattle) Nuclear RNase P (ENSBTAG00000044600.2), ALKBH1, Bos taurus (cattle) Nuclear RNase P (ENSBTAG00000063290.1), PUS7, TRMU, RARS2, OSGEP, MARS2, ATE1, PTRH2, TRMT10B, RPP21, ELAC1, RPUSD4,
TRDMT1, EPRS1, DALRD3, PARS2, RPUSD2, PUS3, QTRT1, GATB, YARS1, POP5, TRNT1, ETF1, WARS2, THG1L, SARS2, CDK5RAP1, YARS2, PUS10, TARS2, TRMT5, NARS1, TYW1, MARS1, FARSA, QRSL1,
METTL8, TRPT1, FARSB, Bos taurus (cattle) Nuclear RNase P (ENSBTAG00000044337.3), POP1, KARS1, THUMPD3, DTD1, RPP38, QTMAN, AARS1, PUSL1, METTL2A, MRPL58, TRIT1, EARS2

GO term: catalytic activity, acting on a tRNA
Catalytic activity that acts to modify a tRNA.
Identifier: GO:0140101
Parent terms: is a catalytic activity, acting on RNA
Child terms with annotated genes: tRNA 2'-phosphotransferase activity (1); aminoacyl-tRNA deacylase activity (12); peptidyl-tRNA hydrolase activity (5); arginyl-tRNA--protein transferase activity (1); methionyl-tRNA formyltransferase activity (1); tRNA-specific ribonuclease activity (18); CCA tRNA nucleotidyltransferase activity (1); aminoacyl-tRNA ligase activity (40); tRNA methyltransferase activity (28); tRNA guanylyltransferase activity (1); tRNA-specific adenosine deaminase activity (4); tRNA-guanosine(34) queuine transglycosylase activity (3); tRNA-uridine aminocarboxypropyltransferase activity (2); tRNA-queuosine(34) beta-mannosyltransferase activity (1); tRNA dihydrouridine synthase activity (3); tRNA-2-methylthio-N(6)-dimethylallyladenosine(37) synthase activity (1); tRNA (N(6)-L-threonylcarbamoyladenosine(37)-C(2))-methylthiotransferase activity (1); glutaminyl-tRNA synthase (glutamine-hydrolyzing) activity (3); tRNA cytidine N4-acetyltransferase activity (1); tRNA dimethylallyltransferase activity (1); tRNA-5-taurinomethyluridine 2-sulfurtransferase activity (1); tRNA N(6)-L-threonylcarbamoyladenine synthase activity (2); O-phosphoseryl-tRNA(Sec) selenium transferase activity (1); tRNA-4-demethylwyosine synthase activity (1); tRNA 4-demethylwyosine alpha-amino-alpha-carboxypropyltransferase activity (1); tRNA(Phe) (7-(3-amino-3-carboxypropyl)wyosine37-C2)-hydroxylase activity (1); tRNA pseudouridine synthase activity (10); tRNA uridine(34) acetyltransferase activity (1); CCACCA tRNA nucleotidyltransferase activity (1); tRNA 5-taurinomethyluridine synthase activity (2); 2-oxoglutarate-dependent tRNA 5-methylcytidine formyltransferase activity (1); tRNA demethylase activity (3)
